# DNA-directed DNA polymerase activity

Organism: Pseudomonas aeruginosa PAO1
Source: Gene Ontology annotations
Aspect: molecular function
Evidence codes: IBA biological aspect of ancestor; IDA direct assay; IEA electronic annotation

Catalysis of the reaction: deoxynucleoside triphosphate + DNA(n) = diphosphate + DNA(n+1); DNA-template-directed extension of the 3'-end of a DNA strand by one nucleotide at a time.

Genes annotated directly (1):
- PA2138 (multifunctional non-homologous end joining protein LigD): enables, IDA PMID:15520014; IBA

Genes annotated directly: enables, IEA (7):
- dnaN (DNA polymerase III subunit beta)
- dnaQ (DNA polymerase III subunit epsilon)
- dnaX (DNA polymerase III subunits gamma/tau)
- holA (DNA polymerase III subunit delta)
- holB (DNA polymerase III subunit delta')
- holC (DNA polymerase III subunit chi)
- PA0715 (hypothetical protein)

Genes annotated directly: enables, IEA; IBA (5):
- dinB (DNA polymerase IV)
- dnaE (DNA polymerase III subunit alpha)
- polA (DNA polymerase I)
- PA0669 (error-prone DNA polymerase)
- polB (DNA polymerase II)

Identifier: GO:0003887
Parent terms: is a DNA polymerase activity
